Proximal amyotrophy
Homo sapiens, Enrichr library DisGeNET

Set type: genes associated with a disease
Resource: https://www.disgenet.org

Genes (18):
- AR (androgen receptor)
- CAPN3 (calpain 3)
- DOK7 (docking protein 7)
- FKRP (fukutin related protein)
- FUS (FUS DNA/RNA binding protein)
- GFPT1 (glutamine--fructose-6-phosphate transaminase 1)
- MGME1 (mitochondrial genome maintenance exonuclease 1)
- MYOT (myotilin)
- RYR1 (ryanodine receptor 1)
- SGCB (sarcoglycan beta)
- SGCD (sarcoglycan delta)
- SMN1 (survival of motor neuron 1, telomeric)
- STIM1 (stromal interaction molecule 1)
- SYNE1 (spectrin repeat containing nuclear envelope protein 1)
- SYNE2 (spectrin repeat containing nuclear envelope protein 2)
- TFG (trafficking from ER to golgi regulator)
- TMEM43 (transmembrane protein 43)
- TNNT1 (troponin T1, slow skeletal type)
